Organism: Danio rerio
Source: ZFIN single-gene phenotypes, by affected structure or process
Aspect: zebrafish anatomy

Genes whose perturbation gives this phenotype (20):
- rps19 (ribosomal protein S19): (opaque) AB + MO1-rps19 ZDB-PUB-061229-22
- nr0b1 (nuclear receptor subfamily 0, group B, member 1): (increased size) WT + MO3-nr0b1 ZDB-PUB-120410-7; (deformed) WT + MO3-nr0b1 ZDB-PUB-120410-7
- rps8a (ribosomal protein S8a): (opaque) AB + MO1-rps8a ZDB-PUB-061229-22
- fgf8a (fibroblast growth factor 8a): (morphology) fgf8a<ti282a/ti282a> ZDB-PUB-970210-15
- pank2 (pantothenate kinase 2): (decreased distribution) AB + MO1-pank2 ZDB-PUB-151019-5; (spatial pattern) AB + MO1-pank2 ZDB-PUB-151019-5
- rpl38 (ribosomal protein L38): (opaque) AB + MO1-rpl38 ZDB-PUB-061229-22
- neo1a (neogenin 1a): (morphology) WT + MO2-neo1a ZDB-PUB-040415-3
- kmt2d (lysine methyltransferase 2D): (decreased thickness) AB/TL + MO2-kmt2d + MO3-kmt2d ZDB-PUB-150515-6
- kdm6a (lysine demethylase 6A): (decreased thickness) AB/TL + MO3-kdm6a + MO4-kdm6a ZDB-PUB-150515-6
- gabra2a (gamma-aminobutyric acid type A receptor subunit alpha2a): (increased amount) AB + MO1-gabra2a ZDB-PUB-171113-12
- unm_tw202: (degenerate) unm_tw202<tw202/tw202> ZDB-PUB-970210-19
- kdm6al (lysine (K)-specific demethylase 6A, like): (decreased thickness) AB/TL + MO2-kdm6al + MO3-kdm6al ZDB-PUB-150515-6
- ap1g2 (adaptor related protein complex 1 subunit gamma 2): (decreased amount) WT + MO1-ap1g2 ZDB-PUB-170405-7
- slc7a6os (solute carrier family 7 member 6 opposite strand): (disorganized) AB + MO1-slc7a6os ZDB-PUB-150325-2
- rps15a (ribosomal protein S15a): (opaque) AB + MO1-rps15a ZDB-PUB-061229-22
- chmp1a (charged multivesicular body protein 1A): (spatial pattern) chmp1a<zf4111/+> ZDB-PUB-231004-64; (disorganized) chmp1a<zf4111/+> ZDB-PUB-231004-64
- coasy (Coenzyme A synthase): (decreased distribution) AB + MO1-coasy ZDB-PUB-161129-5
- cdnf (cerebral dopamine neurotrophic factor): (decreased amount) cdnf<hki3/hki3> ZDB-PUB-200708-23
- ap1g1 (adaptor related protein complex 1 subunit gamma 1): (decreased amount) WT + MO2-ap1g1 ZDB-PUB-170405-7
- rplp2b (ribosomal protein, large P2b): (opaque) AB + MO1-rplp2b ZDB-PUB-061229-22

Further genes annotated to more specific terms (15):
- cep55l (centrosomal protein 55 like)
- chn1 (chimerin 1)
- daam1a (dishevelled associated activator of morphogenesis 1a)
- dpysl2b (dihydropyrimidinase like 2b)
- foxh1 (forkhead box H1)
- nes (nestin)
- npc2.1 (NPC intracellular cholesterol transporter 2, tandem duplicate 1)
- nrp1a (neuropilin 1a)
- pax2a (paired box 2a)
- phox2a (paired like homeobox 2A)
- robo2 (roundabout, axon guidance receptor, homolog 2 (Drosophila))
- rtn4b (reticulon 4b)
- sema3d (sema domain, immunoglobulin domain (Ig), short basic domain, secreted, (semaphorin) 3D)
- tpp1 (tripeptidyl peptidase I)
- wif1 (wnt inhibitory factor 1)

Phenotype: tegmentum
Multi-tissue structure that is the ventral part of the midbrain and develops from the basal plate. The tegmentum is bordered rostrally by the synencephalon, dorsal thalamus and posterior tuberculum, ventrally by the hypothalamus, and dorsolaterally by the torus semicircularis; caudally the tegmentum is continuous with the medulla oblongata.
Identifier: ZFA:0000160
Synonyms: mesencephalic tegmentum; midbrain tegmentum
Parent terms: is a anatomical entity; is a multi-tissue structure; part of midbrain; part of brainstem
Child terms with annotated genes: cranial nerve III (5); trochlear motor nucleus (3); oculomotor nucleus (3); cranial nerve IV (6); interpeduncular nucleus tegmentum (5); tegmental nucleus (8)
